Transcription factor: HLF (HLF transcription factor, PAR bZIP family member)
Species: Homo sapiens
Database: ChEA3 tissue library, liver
Content: genes co-expressed with the factor in samples of this tissue

Co-expressed genes (300):
GYS2, ABCA6, ADH6, FMO3, ABCA8, AGMO, ALDH5A1, AQP9, CHN2, CYP2C9, NADK2, SLC2A2, DMGDH, EHHADH, MPDZ, A1CF, SLC25A13, PAH, HNMT, EPB41L4B, CYP4V2, BHMT2, PBLD, MASP1, KLKB1,
ACSM2A, MTND4P20, HAO1, AFM, MMUT, CDO1, MTHFD1, OTC, SORL1, PUS10, TAPT1, FAM8A1, FAM47E, SRD5A1, SLC1A2, GLYAT, FMO4, AASS, ACADSB, CYP2C8, ENTPD5, N4BP2L1, PANK1, ACOX1, ALDH6A1,
ZNF385B, TUBE1, ADH1B, SCP2, RUNDC3B, SALL1, ECM2, HSD17B4, ABCA9, MYO1B, SLC38A4, PFKFB1, AADAT, F11, ACSM2B, ACSM3, PER3, SOX5, KNG1, ACADM, ST3GAL6, PECR, AADAC, CYP39A1, CYP2J2,
PIPOX, HSDL2, SULT2A1, MBL2, PON1, F9, F13B, FOLH1, IYD, MAT1A, CYP4A22, SLC47A1, ADH1C, DHTKD1, GBP7, SLC23A2, GATM, XDH, ALB, C6, ALDH1B1, BAAT, GLYATL1, CYP4F3, ADH1A,
ACADL, BHMT, DBT, SIRT5, CTSO, XYLB, NDRG2, SORD, NUGGC, BCKDHB, PLPP3, UTS2B, SLCO1B3, CLPX, IQGAP2, KMO, SORBS2, CAT, TMT1A, C8B, LARP4, ASPA, UPB1, ALDH2, CYP4A11,
RANBP3L, CBR4, MAOB, AKR1C6P, TLCD4, ACBD5, SLC41A2, COBLL1, PHAF1, SERPIND1, SLCO1B1, DPYS, MYO16, ALDH8A1, C8A, SLC10A1, GHR, BCO2, ACSS3, ARHGEF26, CFAP57, GNE, CYP3A5, CYP2E1, SEPSECS,
GBA3, ABAT, SERPINC1, CCL16, CYP4F2, SLC25A27, CPEB3, NFIA, ADH4, PDE3B, MTARC2, RGN, RAPH1, MYRIP, HSD17B13, ACOT12, PON3, TENM1, HIBADH, ALDOB, GAS2, ITIH2, FMO5, SLC6A1, PNPO,
ARK2C, HSD11B1, SERPINA11, SLC22A10, HMGCS2, SLC6A12, TOM1L1, AIG1, PPARGC1A, PHLPP1, ABCB11, ALDH7A1, RORA, MCCC2, ACOX2, TPMT, SCML1, FOLH1B, AR, AKR1D1, GCKR, EVA1A, SUCLG2, HSD17B6, LPIN2,
HAO2, SLC35D1, C1S, NR5A2, SLC22A25, TKFC, NR1H4, AZGP1P2, CDC14B, LIN7A, CPN2, TTPA, ENPEP, CYP3A43, SRD5A2, PCTP, ALAS1, AZGP1, PGM1, RAPGEF4, SLC16A2, ITIH1, GC, HRG, COLEC10,
CYP8B1, ADHFE1, SERPINA4, RP11-545J16.1, ZCCHC2, CYP2B6, WWP1, LPAL2, DCUN1D4, GPHN, SLC10A5, KLF12, RIDA, SLC2A9, TMEM220, AZGP1P1, CPB2, CYP2A6, LECT2, GRAMD1C, ALDH3A2, HGD, PCK2, CIDEB, HOGA1,
ABCC2, NSUN6, BDH1, CTC-281F24.3, PPP1R3B, CFHR5, MOGAT2, ABCG5, OGDHL, CFHR2, SEC14L2, CYP27A1, DEPDC7, ADGRA3, RALGPS2, GPLD1, DSG1, FYB2, TUT7, PI4K2B, EDNRB, PROX1, EPHX2, HS3ST3B1, DAO,
ABCG8, RNF152, ARG1, ABCG2, SHMT1, RBBP9, CPED1, FETUB, CFH, GRHPR, ARID3C, CD302, MAP3K2, UGP2, CPS1, ACSL5, SDC2, SLC17A1, FAM149A, AGMAT, PHYH, SLC27A2, APOF, ACSM5, SLC22A3
